# TNRC6B

Organism: Homo sapiens
Source: miEAA, miRTarBase mature

microRNAs (196):
hsa-miR-759, hsa-miR-4659b-3p, hsa-miR-106b-5p, hsa-miR-6509-5p, hsa-miR-3187-3p, hsa-miR-520e-3p, hsa-miR-519d-3p, hsa-miR-4748, hsa-miR-20a-5p, hsa-miR-301b-3p, hsa-miR-4776-5p, hsa-miR-7106-5p, hsa-miR-1825, hsa-miR-6756-5p, hsa-miR-31-5p, hsa-miR-1297, hsa-miR-520g-3p, hsa-miR-6133, hsa-miR-19b-3p, hsa-miR-370-3p, hsa-miR-765, hsa-miR-6868-3p, hsa-miR-181c-5p, hsa-miR-26b-5p, hsa-miR-4659a-3p,
hsa-miR-520h, hsa-miR-299-5p, hsa-miR-6863, hsa-miR-4742-5p, hsa-miR-195-5p, hsa-miR-301a-3p, hsa-miR-6721-5p, hsa-miR-4779, hsa-miR-330-3p, hsa-miR-92a-2-5p, hsa-miR-4310, hsa-miR-4756-5p, hsa-miR-183-5p, hsa-miR-454-3p, hsa-miR-4435, hsa-miR-520c-3p, hsa-miR-3130-5p, hsa-miR-4464, hsa-miR-543, hsa-miR-329-5p, hsa-let-7b-5p, hsa-miR-302d-3p, hsa-miR-6734-3p, hsa-miR-5010-3p, hsa-miR-588,
hsa-miR-107, hsa-miR-362-3p, hsa-miR-512-3p, hsa-miR-373-3p, hsa-miR-8485, hsa-miR-124-3p, hsa-miR-520d-3p, hsa-miR-4465, hsa-miR-561-3p, hsa-miR-6127, hsa-miR-186-3p, hsa-miR-181b-5p, hsa-miR-4519, hsa-miR-15b-5p, hsa-miR-6849-3p, hsa-miR-1-5p, hsa-miR-6766-5p, hsa-miR-526b-3p, hsa-miR-1321, hsa-miR-181d-5p, hsa-miR-520a-3p, hsa-miR-130a-3p, hsa-miR-3663-5p, hsa-miR-4476, hsa-miR-513a-5p,
hsa-miR-500b-3p, hsa-miR-18b-5p, hsa-miR-15a-5p, hsa-miR-4701-5p, hsa-miR-302b-3p, hsa-miR-21-5p, hsa-miR-106a-5p, hsa-miR-19a-3p, hsa-miR-222-3p, hsa-miR-744-3p, hsa-miR-6807-5p, hsa-miR-125b-5p, hsa-miR-4722-5p, hsa-miR-603, hsa-miR-3666, hsa-miR-6877-3p, hsa-miR-6875-3p, hsa-miR-548s, hsa-miR-29b-1-5p, hsa-miR-4753-5p, hsa-miR-6715b-5p, hsa-miR-16-5p, hsa-miR-2113, hsa-miR-1197, hsa-miR-6757-3p,
hsa-miR-548c-3p, hsa-miR-6838-5p, hsa-miR-6515-5p, hsa-miR-3151-5p, hsa-miR-4482-5p, hsa-miR-32-5p, hsa-miR-5586-5p, hsa-miR-130b-3p, hsa-miR-372-3p, hsa-miR-302c-3p, hsa-miR-484, hsa-miR-4755-3p, hsa-miR-6512-3p, hsa-miR-4729, hsa-miR-4514, hsa-miR-3667-3p, hsa-miR-3658, hsa-miR-4731-5p, hsa-miR-1249-5p, hsa-miR-520b-3p, hsa-miR-129-5p, hsa-miR-4295, hsa-miR-99a-5p, hsa-miR-6893-3p, hsa-miR-181a-5p,
hsa-miR-4511, hsa-miR-6893-5p, hsa-miR-619-5p, hsa-miR-940, hsa-miR-302a-3p, hsa-miR-4781-3p, hsa-miR-302a-5p, hsa-miR-6129, hsa-miR-3150b-3p, hsa-miR-627-3p, hsa-miR-4433a-3p, hsa-miR-17-5p, hsa-miR-320a-3p, hsa-miR-5089-5p, hsa-miR-6808-5p, hsa-miR-6131, hsa-miR-6797-5p, hsa-miR-3654, hsa-miR-6876-5p, hsa-miR-4784, hsa-miR-4269, hsa-miR-5000-3p, hsa-miR-548at-5p, hsa-miR-7-5p, hsa-miR-424-5p,
hsa-miR-26a-5p, hsa-miR-5186, hsa-miR-7847-3p, hsa-miR-1286, hsa-miR-5589-5p, hsa-miR-329-3p, hsa-miR-891b, hsa-miR-152-3p, hsa-miR-2682-3p, hsa-miR-3619-3p, hsa-miR-148a-3p, hsa-miR-23b-3p, hsa-miR-6130, hsa-miR-302e, hsa-miR-101-5p, hsa-miR-506-3p, hsa-miR-4533, hsa-miR-3120-3p, hsa-miR-486-3p, hsa-miR-197-3p, hsa-miR-1252-5p, hsa-miR-766-5p, hsa-miR-3941, hsa-miR-210-3p, hsa-miR-6819-3p,
hsa-miR-148b-3p, hsa-miR-497-5p, hsa-miR-6804-5p, hsa-miR-5697, hsa-miR-4510, hsa-miR-20b-5p, hsa-miR-4692, hsa-miR-103a-3p, hsa-miR-7157-5p, hsa-miR-6506-5p, hsa-miR-4436a, hsa-miR-3688-3p, hsa-miR-4739, hsa-miR-1229-3p, hsa-miR-18a-5p, hsa-miR-548b-3p, hsa-miR-744-5p, hsa-miR-6720-5p, hsa-miR-4643, hsa-miR-378a-5p, hsa-miR-93-5p
